Organism: Saccharomyces cerevisiae S288C
Source: Gene Ontology annotations
Aspect: biological process
Evidence codes: IBA biological aspect of ancestor; IDA direct assay; IEA electronic annotation; IGI genetic interaction; IMP mutant phenotype; ISS sequence or structural similarity; RCA reviewed computational analysis

Genes annotated directly (8):
- BIO1: involved in, IGI with SGD:S000029723 PMID:18073433; ISS PMID:18073433
- BIO2: involved in, IMP PMID:10525840; IEA; IBA; RCA
- BIO3 (adenosylmethionine-8-amino-7-oxononanoate transaminase): involved in, IDA PMID:10333520; IMP PMID:10333520; IEA; IBA; 1 more
- BIO4 (dethiobiotin synthase): involved in, IDA PMID:10333520; IMP PMID:10333520; IEA; IBA; 1 more
- BIO5 (Bio5p): involved in, IMP PMID:10333520
- BIO6: involved in, IMP PMID:16269718; IGI with SGD:S000125018 PMID:18073433; IEA
- ISA1 (Fe-binding Fe/S cluster assembly protein ISA1): involved in, IGI with ISA2 PMID:17259550; IMP PMID:17259550
- ISA2 (Isa2p): involved in, IGI with ISA1 PMID:17259550; IMP PMID:17259550

GO term: biotin biosynthetic process
The chemical reactions and pathways resulting in the formation of biotin, cis-tetrahydro-2-oxothieno(3,4-d)imidazoline-4-valeric acid.
Identifier: GO:0009102
Synonyms: biotin anabolism; biotin biosynthesis; biotin formation; biotin synthesis; vitamin B7 biosynthesis; vitamin B7 biosynthetic process
Parent terms: is a biotin metabolic process; is a water-soluble vitamin biosynthetic process; is a sulfur compound biosynthetic process; is a monocarboxylic acid biosynthetic process
